Disease: hairy cell leukemia
Species: Caenorhabditis elegans
Database: Alliance of Genome Resources disease annotations
Description: A chronic lymphocytic leukemia that is characterized by over production of B cells (lymphocytes) by the bone marrow where the B cells appear hairy under a microscope.
Identifier: DOID:285
Synonyms: hairy cell leukemias; Leukemic Reticuloendothelioses; leukemic reticuloendotheliosis
Parent terms: is a chronic lymphocytic leukemia
Evidence codes: IEA electronic annotation

Associated genes (1):
- gpx-3 (Glutathione peroxidase 3): implicated via orthology, IEA based on GPX1 (Hsa)
